# BIBW3133BS

Organism: Homo sapiens
Source: Probes & Drugs

Targets (16):
- BUB1 (BUB1 mitotic checkpoint serine/threonine kinase): inhibitor
- EGFR (epidermal growth factor receptor): inhibitor; biochemical pActivity 7.31
- EPHA1 (EPH receptor A1): inhibitor; biochemical pActivity 6.17
- EPHB4 (EPH receptor B4): inhibitor; biochemical pActivity 6.29
- ERBB2 (erb-b2 receptor tyrosine kinase 2): inhibitor
- GAK (cyclin G associated kinase): inhibitor; biochemical pActivity 6.04
- IRAK1 (interleukin 1 receptor associated kinase 1): inhibitor
- MAP2K5 (mitogen-activated protein kinase kinase 5): inhibitor
- MAPKAPK2 (MAPK activated protein kinase 2): inhibitor; biochemical pActivity 5.9
- MKNK1 (MAPK interacting serine/threonine kinase 1): inhibitor
- PIK3CA (phosphatidylinositol-4,5-bisphosphate 3-kinase catalytic subunit alpha): inhibitor; biochemical pActivity 6.56
- PIK3CD (phosphatidylinositol-4,5-bisphosphate 3-kinase catalytic subunit delta): inhibitor; biochemical pActivity 7.33
- PIK3CG (phosphatidylinositol-4,5-bisphosphate 3-kinase catalytic subunit gamma): inhibitor; biochemical pActivity 6.18
- RIPK2 (receptor interacting serine/threonine kinase 2): inhibitor; biochemical pActivity 6.2
- RIPK3 (receptor interacting serine/threonine kinase 3): inhibitor; biochemical pActivity 6.16
- STK10 (serine/threonine kinase 10): inhibitor
